Disease: peroxisome biogenesis disorder 12A
Species: Caenorhabditis elegans
Database: Alliance of Genome Resources disease annotations
Description: A Zellweger syndrome that has material basis in homozygous mutation in the PEX19 gene on chromosome 1q23.
Identifier: DOID:0080486
Synonyms: PBD12A; peroxisome biogenesis disorder 12A (Zellweger)
Parent terms: is a peroxisomal biogenesis disorder; is a Zellweger syndrome
Evidence codes: IEA electronic annotation

Associated genes (1):
- prx-19 (Putative peroxisomal biogenesis factor 19): implicated via orthology, IEA based on PEX19 (Hsa), Pex19 (Dme)
